# alveolar lamellar body

Organism: Rattus norvegicus
Source: Gene Ontology annotations
Aspect: cellular component
Evidence codes: IBA biological aspect of ancestor; IDA direct assay; IEA electronic annotation; ISO sequence orthology; ISS sequence or structural similarity

A specialized secretory organelle found in type II pneumocytes and involved in the synthesis, secretion, and reutilization of pulmonary surfactant.

Genes annotated directly (9):
- Abca3 (ATP binding cassette subfamily A member 3): located in, IEA; ISO
- Anxa7 (annexin A7): located in, IDA PMID:21911013
- Ctsh (cathepsin H): located in, IDA PMID:12034564; IDA PMID:2005374; ISS; IEA; 1 more
- Lamp1 (lysosome associated membrane protein 1): located in, IDA PMID:7868367
- Napsa (napsin A aspartic peptidase): located in, IEA; ISO
- Rab14 (RAB14, member RAS oncogene family): located in, IDA PMID:18332131
- Rab7a (RAB7A, member RAS oncogene family): located in, IDA PMID:7868367
- Sftpb (surfactant protein B): is active in, IBA | located in, IDA PMID:16187065; IDA PMID:2475034
- Sftpc (surfactant protein C): is active in, IBA | located in, IDA PMID:2001226

Further genes annotated to more specific terms (2):
Lamp3, Tmem63b

Identifier: GO:0097208
Parent terms: is a lamellar body
Child terms with annotated genes: alveolar lamellar body membrane (3)
